Organism: Homo sapiens
Source: miEAA, NPInter mature

microRNAs (59):
hsa-miR-4275, hsa-miR-3163, hsa-miR-3118, hsa-miR-181c-3p, hsa-miR-3152-3p, hsa-miR-3143, hsa-miR-190a-5p, hsa-miR-3149, hsa-miR-543, hsa-miR-519d-3p, hsa-miR-573, hsa-miR-302b-3p, hsa-miR-607, hsa-miR-320d, hsa-miR-526b-3p, hsa-miR-4272, hsa-miR-195-3p, hsa-miR-4262, hsa-miR-4282, hsa-miR-1257, hsa-miR-190b-5p, hsa-miR-625-3p, hsa-miR-320c, hsa-miR-181a-3p, hsa-miR-466,
hsa-miR-4280, hsa-miR-16-2-3p, hsa-miR-338-3p, hsa-miR-592, hsa-miR-106b-3p, hsa-miR-374b-3p, hsa-miR-30e-3p, hsa-miR-593-3p, hsa-miR-452-3p, hsa-miR-589-3p, hsa-miR-100-3p, hsa-miR-297, hsa-miR-142-3p, hsa-miR-374a-3p, hsa-miR-223-3p, hsa-miR-181d-5p, hsa-miR-302a-3p, hsa-miR-1245a, hsa-miR-513b-5p, hsa-miR-568, hsa-miR-561-3p, hsa-miR-32-3p, hsa-miR-205-3p, hsa-miR-513a-3p, hsa-miR-320a-3p,
hsa-miR-633, hsa-miR-126-3p, hsa-miR-9-3p, hsa-miR-320b, hsa-miR-590-3p, hsa-miR-493-3p, hsa-miR-3156-5p, hsa-miR-93-3p, hsa-miR-181b-5p

microRNA set: DNAJC13
